abnormal iris morphology
Mus musculus, Mouse Genome Informatics, Mammalian Phenotype annotations of single-gene genotypes

any structural anomaly of the adjustable membrane, composed of the stroma and pigmented epithelium, located just in front of the crystalline lens within the eye

Identifier: MP:0001322
Parent terms: is a abnormal anterior uvea morphology
Child terms with annotated genes: abnormal pupil morphology (98); iris synechia (46); abnormal iris pigmentation (30); abnormal iris pigment epithelium (6); abnormal iris stroma morphology (10); aniridia (5); iris hypoplasia (12); iris atrophy (2); iris coloboma (11); abnormal iris transillumination (3); iris hyperplasia (1)

Genes whose perturbation gives this phenotype (74):
- Bmp4 (bone morphogenetic protein 4): Bmp4<tm1Blh>/Bmp4<+> PMID:11722794; Bmp4<tm1b(EUCOMM)Hmgu>/Bmp4<+>
- Ube3b (ubiquitin protein ligase E3B): Ube3b<em1(IMPC)Bay>/Ube3b<+>
- Jag1 (jagged 1): Jag1<Ndr>/Jag1<Ndr> PMID:29162437
- Prdm4 (PR domain containing 4): Prdm4<tm1b(EUCOMM)Hmgu>/Prdm4<tm1b(EUCOMM)Hmgu>
- Agap1 (ArfGAP with GTPase domain, ankyrin repeat and PH domain 1): Agap1<tm1a(EUCOMM)Wtsi>/Agap1<tm1a(EUCOMM)Wtsi>
- Cle (closed eyes and microphthalmia): Cle/Cle PMID:1511869; Cle/Cle<+> PMID:1511869
- bdd: bdd/bdd
- Cat4 (dominant cataract 4): Cat4<Apcat1-3>/Cat4<+> PMID:3209064
- Loxl1 (lysyl oxidase-like 1): Loxl1<tm1Tili>/Loxl1<tm1Tili> PMID:24425853
- Foxc1 (forkhead box C1): Foxc1<hith>/Foxc1<hith> PMID:17715063; Foxc1<tm1Blh>/Foxc1<+> PMID:10767326
- Otx1 (orthodenticle homeobox 1): Otx1<tm1Asim>/Otx1<tm1Asim> PMID:8841200; Otx1<tm2(otd)Asim>/Otx1<tm2(otd)Asim> PMID:9521907
- Cpap (centrosome assembly and centriole elongation protein): Cpap<tm1a(EUCOMM)Wtsi>/Cpap<tm1a(EUCOMM)Wtsi> PMID:23166506
- Otx2 (orthodenticle homeobox 2): Otx2<tm12.1Asim>/Otx2<tm12.1Asim> PMID:24234651
- Rnps1 (RNA binding protein with serine rich domain 1): Rnps1<em1(IMPC)Hmgu>/Rnps1<+>
- Lmx1b (LIM homeobox transcription factor 1 beta): Lmx1b<Icst>/Lmx1b<+> PMID:11929848
- Pax6 (paired box 6): Pax6<Coop>/Pax6<+> PMID:11062307; Pax6<tm1Gfs>/Pax6<tm1Gfs> PMID:11983873; Pax6<tm1Gfs>/Pax6<+> PMID:11983873; 3 more
- Dsg1b (desmoglein 1 beta): Dsg1b<tm1a(KOMP)Wtsi>/Dsg1b<tm1a(KOMP)Wtsi>
- Col4a1 (collagen, type IV, alpha 1): Col4a1<Bru>/Col4a1<+>
- Gpnmb (glycoprotein (transmembrane) nmb): Gpnmb<R150X>/Gpnmb<R150X> PMID:16827931
- Foxe3 (forkhead box E3): Foxe3<dyl>/Foxe3<dyl> PMID:109409; Foxe3<dyl>/Foxe3<+> PMID:17064680; Foxe3<tm1Pca>/Foxe3<tm1Pca> PMID:17064680; 1 more
- Kat14 (lysine acetyltransferase 14): Kat14<tm1a(KOMP)Wtsi>/Kat14<tm1a(KOMP)Wtsi>
- Gja8 (gap junction protein, alpha 8): Gja8<dcm>/Gja8<dcm> PMID:15253273
- Ppp1r13l (protein phosphatase 1, regulatory subunit 13 like): Ppp1r13l<woe2>/Ppp1r13l<woe2> PMID:22928477
- Glyr1 (glyoxylate reductase 1 homolog (Arabidopsis)): Glyr1<em1(IMPC)Tcp>/Glyr1<em1(IMPC)Tcp>
- Bloc1s5 (biogenesis of lysosomal organelles complex-1, subunit 5, muted): Bloc1s5<em1(IMPC)Tcp>/Bloc1s5<em1(IMPC)Tcp>
- Itpr1 (inositol 1,4,5-trisphosphate receptor 1): Itpr1<em1Drf>/Itpr1<+> PMID:27108798
- Commd9 (COMM domain containing 9): Commd9<tm1b(KOMP)Wtsi>/Commd9<+>
- Hsd17b4 (hydroxysteroid (17-beta) dehydrogenase 4): Hsd17b4<em1(IMPC)Tcp>/Hsd17b4<em1(IMPC)Tcp>
- Slc20a2 (solute carrier family 20, member 2): Slc20a2<tm1a(EUCOMM)Wtsi>/Slc20a2<tm1a(EUCOMM)Wtsi>
- Mitf (melanogenesis associated transcription factor): Mitf<Mi-H>/Mitf<+> PMID:11929848
- Pxdn (peroxidasin): Pxdn<mhdakta048>/Pxdn<mhdakta048> PMID:24895407
- Cubn (cubilin): Cubn<tm1b(EUCOMM)Hmgu>/Cubn<+>
- Map3k1 (mitogen-activated protein kinase kinase kinase 1): Map3k1<tm1Yxia>/Map3k1<tm1Yxia> PMID:21862560
- Tspyl5 (testis-specific protein, Y-encoded-like 5): Tspyl5<em1(IMPC)Tcp>/Tspyl5<em1(IMPC)Tcp>
- Spns2 (SPNS lysolipid transporter 2, sphingosine-1-phosphate): Spns2<tm1b(KOMP)Wtsi>/Spns2<tm1b(KOMP)Wtsi>; Spns2<tm1a(KOMP)Wtsi>/Spns2<tm1a(KOMP)Wtsi>; Spns2<tm1a(KOMP)Wtsi>/Spns2<tm1a(KOMP)Wtsi> PMID:24652767
- Fgf7 (fibroblast growth factor 7): Fgf7<tm1e.1(EUCOMM)Hmgu>/Fgf7<tm1e.1(EUCOMM)Hmgu>
- Tdrd7 (tudor domain containing 7): Tdrd7<nmf166>/Tdrd7<nmf166> PMID:21436445
- Atf4 (activating transcription factor 4): Atf4<tm1Jml>/Atf4<tm1Jml> PMID:10885750
- Idc (iris dysplasia with cataract): Idc/Idc<+> PMID:3209064
- Lyst (lysosomal trafficking regulator): Lyst<bg-J>/Lyst<bg-J> PMID:19029039; Lyst<tm1b(EUCOMM)Wtsi>/Lyst<tm1b(EUCOMM)Wtsi>
- Elovl5 (ELOVL fatty acid elongase 5): Elovl5<em1(IMPC)Tcp>/Elovl5<em1(IMPC)Tcp>
- Ltbp2 (latent transforming growth factor beta binding protein 2): Ltbp2<tm1.2Tynk>/Ltbp2<tm1.2Tynk> PMID:24908666
- Tgfa (transforming growth factor alpha): Tgfa<tm1Unc>/Tgfa<tm1Unc> PMID:8477445
- Cyb561 (cytochrome b-561): Cyb561<tm1b(EUCOMM)Wtsi>/Cyb561<tm1b(EUCOMM)Wtsi>
- Mettl5 (methyltransferase 5, N6-adenosine): Mettl5<em1(IMPC)Hmgu>/Mettl5<em1(IMPC)Hmgu>
- Awat2 (acyl-CoA wax alcohol acyltransferase 2): Awat2<tm1.2Golc>/Awat2<tm1.2Golc> PMID:32851726; Awat2<tm1.2Golc>/Y PMID:32851726
- Duoxa2 (dual oxidase maturation factor 2): Duoxa2<tm1b(KOMP)Wtsi>/Duoxa2<tm1b(KOMP)Wtsi>
- Tmem165 (transmembrane protein 165): Tmem165<tm1e(EUCOMM)Wtsi>/Tmem165<tm1e(EUCOMM)Wtsi>
- Sirt1 (sirtuin 1): Sirt1<tm1b(EUCOMM)Wtsi>/Sirt1<tm1b(EUCOMM)Wtsi>
- Tyrp1 (tyrosinase-related protein 1): Tyrp1<b>/Tyrp1<b> PMID:16827931
- Nptn (neuroplastin): Nptn<tm1b(EUCOMM)Hmgu>/Nptn<tm1b(EUCOMM)Hmgu>
- Gja1 (gap junction protein, alpha 1): Gja1<M1Jrt>/Gja1<+> PMID:16155213
- Ints15 (integrator complex subunit 15): Ints15<em2Takas>/Ints15<+> PMID:36851842
- Gas1 (growth arrest specific 1): Gas1<tm1Fan>/Gas1<tm1Fan> PMID:11456441
- Pcs1 (polar cataract and small eyes 1): Pcs1/Pcs1<+> PMID:3209064
- Elmod1 (ELMO/CED-12 domain containing 1): Elmod1<tm1b(EUCOMM)Hmgu>/Elmod1<tm1b(EUCOMM)Hmgu>
- Foxc2 (forkhead box C2): Foxc2<tm1Blh>/Foxc2<+> PMID:10767326
- Abi2 (abl interactor 2): Abi2<tm1b(EUCOMM)Wtsi>/Abi2<tm1b(EUCOMM)Wtsi>
- Cat3 (dominant cataract 3): Cat3<vl>/Cat3<vl> PMID:3209064; Cat3<vl>/Cat3<+> PMID:3209064; Cat3<vao>/Cat3<vao> PMID:3209064; 1 more
- Tcm (total cataract with microphthalmia): Tcm/Tcm PMID:3209064; Tcm/Tcm<+> PMID:3209064
- Jmjd1c (jumonji domain containing 1C): Jmjd1c<tm1a(EUCOMM)Wtsi>/Jmjd1c<+>
- Grip1 (glutamate receptor interacting protein 1): Grip1<eb>/Grip1<eb> PMID:10974668
- Pex6 (peroxisomal biogenesis factor 6): Pex6<em1(IMPC)Tcp>/Pex6<+>
- Fam163a (family with sequence similarity 163, member A): Fam163a<tm2b(KOMP)Wtsi>/Fam163a<tm2b(KOMP)Wtsi>
- Mab21l1 (mab-21-like 1): Mab21l1<em1Drf>/Mab21l1<em1Drf> PMID:36413568
- Ftx (Ftx transcript, Xist regulator, non-protein coding): Ftx<tm1.1Oka>/Ftx<tm1.1Oka> PMID:30237402
- Cryge (crystallin, gamma E): Cryge<t>/Cryge<t> PMID:3209064; Cryge<t>/Cryge<+> PMID:3209064
- Tfap2a (transcription factor AP-2, alpha): Tfap2a<Mhdador>/Tfap2a<Mhdador> PMID:15181535
- Alm (anterior lenticonus with microphthalmia): Alm/Alm<+> PMID:3209064
- Bcar3 (breast cancer anti-estrogen resistance 3): Bcar3<tm1Lern>/Bcar3<tm1Lern> PMID:19365570
- Col18a1 (collagen, type XVIII, alpha 1): Col18a1<tm1Hms>/Col18a1<tm1Hms> PMID:12766032
- Myo10 (myosin X): Myo10<tm2(KOMP)Wtsi>/Myo10<tm2(KOMP)Wtsi>
- Slx4 (SLX4 structure-specific endonuclease subunit): Slx4<tm1a(EUCOMM)Wtsi>/Slx4<tm1a(EUCOMM)Wtsi> PMID:21240276
- Nrg1 (neuregulin 1): Nrg1<m1Yzcm>/Nrg1<m1Yzcm> PMID:21949880

Further genes annotated to more specific terms (132):
- Hps3 (HPS3, biogenesis of lysosomal organelles complex 2 subunit 1)
- Trpm1 (transient receptor potential cation channel, subfamily M, member 1)
- Abhd11 (abhydrolase domain containing 11)
- Eccp
- Chrm3 (cholinergic receptor, muscarinic 3, cardiac)
- Col4a3 (collagen, type IV, alpha 3)
- Dilp3 (dilated pupils 3)
- Ptpn18 (protein tyrosine phosphatase, non-receptor type 18)
- Iac (iris anomaly with cataract)
- Trpm3 (transient receptor potential cation channel, subfamily M, member 3)
- Acc (anterior capsular cataract)
- Podn (podocan)
- Elavl2 (ELAV like RNA binding protein 2)
- Cfh (complement component factor h)
- Grm6 (glutamate receptor, metabotropic 6)
- Pitx2 (paired-like homeodomain transcription factor 2)
- Ncald (neurocalcin delta)
- Slc24a5 (solute carrier family 24, member 5)
- Adamtsl4 (ADAMTS-like 4)
- Ppfia3 (protein tyrosine phosphatase, receptor type, f polypeptide (PTPRF), interacting protein (liprin), alpha 3)
- Pedm83
- Slc13a4 (solute carrier family 13 (sodium/sulfate symporters), member 4)
- Hsf4 (heat shock transcription factor 4)
- Sema3e (sema domain, immunoglobulin domain (Ig), short basic domain, secreted, (semaphorin) 3E)
- Chrna3 (cholinergic receptor, nicotinic, alpha polypeptide 3)
- Tssk4 (testis-specific serine kinase 4)
- Glce (glucuronyl C5-epimerase)
- Acadsb (acyl-Coenzyme A dehydrogenase, short/branched chain)
- Abhd17b (abhydrolase domain containing 17B)
- Tim (translocation induced circling mutation)
- Cited2 (Cbp/p300-interacting transactivator, with Glu/Asp-rich carboxy-terminal domain, 2)
- Sipa1l3 (signal-induced proliferation-associated 1 like 3)
- Dsht
- Lpcat1 (lysophosphatidylcholine acyltransferase 1)
- Rab38 (RAB38, member RAS oncogene family)
- Tgfb2 (transforming growth factor, beta 2)
- Tyr (tyrosinase)
- Emc8 (ER membrane protein complex subunit 8)
- Rab10 (RAB10, member RAS oncogene family)
- Apo (anterior polar opacity)
- U2af1 (U2 small nuclear ribonucleoprotein auxiliary factor (U2AF) 1)
- Vopp1 (vesicular, overexpressed in cancer, prosurvival protein 1)
- Lgr4 (leucine-rich repeat-containing G protein-coupled receptor 4)
- Aasdhppt (aminoadipate-semialdehyde dehydrogenase-phosphopantetheinyl transferase)
- Tfap2b (transcription factor AP-2 beta)
- Hps5 (HPS5, biogenesis of lysosomal organelles complex 2 subunit 2)
- Ahsg (alpha-2-HS-glycoprotein)
- Msx2 (msh homeobox 2)
- Esyt1 (extended synaptotagmin-like protein 1)
- Sox2 (SRY (sex determining region Y)-box 2)
- Efna5 (ephrin A5)
- Gpr143 (G protein-coupled receptor 143)
- Kdm8 (lysine (K)-specific demethylase 8)
- Cm (coloboma deletion region)
- Zfp329 (zinc finger protein 329)
- Trip13 (thyroid hormone receptor interactor 13)
- Eddm3b (epididymal protein 3B)
- Limk2 (LIM domain kinase 2)
- Hs2st1 (heparan sulfate 2-O-sulfotransferase 1)
- Rab18 (RAB18, member RAS oncogene family)
- Chd7 (chromodomain helicase DNA binding protein 7)
- Catsperz (cation channel sperm associated auxiliary subunit zeta)
- Ccdc28a (coiled-coil domain containing 28A)
- Med12l (mediator complex subunit 12-like)
- Sdc4 (syndecan 4)
- Zeb1 (zinc finger E-box binding homeobox 1)
- Ttc39c (tetratricopeptide repeat domain 39C)
- Ppp2r5c (protein phosphatase 2, regulatory subunit B', gamma)
- Foxf2 (forkhead box F2)
- Pkig (protein kinase inhibitor, gamma)
- Tmem98 (transmembrane protein 98)
- Ltbp3 (latent transforming growth factor beta binding protein 3)
- Myom2 (myomesin 2)
- Sh3pxd2b (SH3 and PX domains 2B)
- Apmap (adipocyte plasma membrane associated protein)
- Egln3 (egl-9 family hypoxia-inducible factor 3)
- Diaph3 (diaphanous related formin 3)
- Cap2 (cyclase associated actin cytoskeleton regulatory protein 2)
- Dtnbp1 (dystrobrevin binding protein 1)
- Hps6 (HPS6, biogenesis of lysosomal organelles complex 2 subunit 3)
- Epb41l1 (erythrocyte membrane protein band 4.1 like 1)
- Flna (filamin, alpha)
- Masp1 (MBL associated serine protease 1)
- Hps1 (HPS1, biogenesis of lysosomal organelles complex 3 subunit 1)
- Sars1 (seryl-tRNA synthetase 1)
- Slc38a8 (solute carrier family 38, member 8)
- Maf (MAF bZIP transcription factor)
- Pdc (phosducin)
- Gli3 (GLI-Kruppel family member GLI3)
- Stk35 (serine/threonine kinase 35)
- Dct (dopachrome tautomerase)
- Fshr (follicle stimulating hormone receptor)
- Igsf9b (immunoglobulin superfamily, member 9B)
- Aqp11 (aquaporin 11)
- Usp50 (ubiquitin specific peptidase 50)
- Pitx3 (paired-like homeodomain transcription factor 3)
- Ndst1 (N-deacetylase/N-sulfotransferase (heparan glucosaminyl) 1)
- Taco1 (translational activator of mitochondrially encoded cytochrome c oxidase I)
- Frmd4b (FERM domain containing 4B)
- Vps33a (VPS33A CORVET/HOPS core subunit)
- Vav2 (vav guanine nucleotide exchange factor 2)
- Sema3f (sema domain, immunoglobulin domain (Ig), short basic domain, secreted, (semaphorin) 3F)
- Smoc1 (SPARC related modular calcium binding 1)
- Tex2 (testis expressed gene 2)
- Wnt2b (wingless-type MMTV integration siteWNT)
- Adam17 (a disintegrin and metallopeptidase domain 17)
- Zfp597 (zinc finger protein 597)
- Asc1 (anterior suture cataract 1)
- Cyp1b1 (cytochrome P450, family 1, subfamily b, polypeptide 1)
- Ntrk1 (neurotrophic tyrosine kinase, receptor, type 1)
- Eps15l1 (EGFR pathway substrate 15-like 1)
- Frem2 (Fras1 related extracellular matrix protein 2)
- Ey3
- Amotl2 (angiomotin-like 2)
- Plekha5 (pleckstrin homology domain containing A5)
- Asc2 (anterior suture cataract 2)
- Sag (S-antigen, retina and pineal gland (arrestin))
- Snip1 (Smad nuclear interacting protein 1)
- Nxn (nucleoredoxin)
- Bmpr1b (bone morphogenetic protein receptor, type 1B)
- Phox2b (paired-like homeobox 2b)
- Itfg2 (integrin alpha FG-GAP repeat containing 2)
- Alkbh1 (alkB homolog 1, histone H2A dioxygenase)
- Dync1li1 (dynein cytoplasmic 1 light intermediate chain 1)
- Ccdc191 (coiled-coil domain containing 191)
- Kcnv1 (potassium channel, subfamily V, member 1)
- Apoca (anterior polar cataract)
- Slc44a1 (solute carrier family 44, member 1)
- Ubl7 (ubiquitin-like 7 (bone marrow stromal cell-derived))
- Dilp4 (dilated pupils 4)
- Chic2 (cysteine-rich hydrophobic domain 2)
- Rpe65 (retinal pigment epithelium 65)
